Organism: Homo sapiens
Source: Harmonizome dataset GeneRIF Biological Term Annotations
Set type: biological term
Association: gene-biological term associations from literature-supported statements describing functions of genes
Measurement: association by literature curation

Genes (281):
CETP, DEFA1, CFTR, DRD1, IGF1, CCL18, IDO1, SFTPA1, EEF1A2, DDAH1, LMO2, TNF, TNFRSF10B, PTPN11, CD28, AHSG, TIMP2, SELENOP, BMP7, SUV39H2, KLK3, RAB5A, ADRA2A, AKT1, CRHR1,
GRIN3A, ARSB, AGTR1, CR1, SOD2, RELN, ANGPT2, ACE, LCN2, PRNP, NR4A1, CLU, LEP, NOTCH4, CST3, VSNL1, CSF1R, MAP2, TARDBP, TLR3, PICALM, COMT, STAT3, SELPLG, CYP7B1,
SLC6A3, TKTL1, CSN2, MTOR, MAPT, SIRT6, SPAST, APP, TLR4, APLN, S100B, CCL2, JAK2, MIR223, ABCC1, IL13RA1, NPC1, NTN1, ICAM1, NFE2L2, CPEB1, FGF21, CXCL11, MALT1, LRP8,
IL6, SELP, FABP1, APOL1, FTO, GLCCI1, TNFRSF1A, SPP1, SERPINE1, MME, HMGB2, CPLX2, ADD1, NOS3, ADIPOQ, RAB27A, IL13, ADD2, C9orf72, STK11, IL2RA, CHIT1, IFNA1, MUC16, APTX,
PNP, PRKACA, XRCC6, DEFB1, VDR, CRP, CXCL10, ADAM33, KCNMA1, HLA-B, MIR21, PON2, IL33, TIMP1, MTHFR, HFE, WT1, PIK3CG, APOD, ATP2A2, TGFB1, CD34, LRP1B, MYC, IGF1R,
POSTN, AQP5, BMP2, BCR, CYBB, NGF, PPARGC1A, IRF4, PLA2G6, BDNF, DRD5, BCL2, RBBP4, DRD4, MDM2, ITGA1, SPARC, HMOX1, SIRT2, MMP9, SLIT2, CDC6, SELE, GC, CHRNA4,
EPO, SORL1, ST6GAL1, AMH, IGF2, BACE1, DBH, LMNB1, SHH, ITPA, TLR2, MIR216A, LGALS3, MMP14, RELB, SUV39H1, PGR, DDIT4, APOE, HTR2A, FBXO7, GABPA, SCN1A, VEGFA, CHI3L1,
DDR1, SOD1, ZFPM2, SNCA, CACNA1F, FGF23, SERPINF1, MAPK14, NPHS1, LRP2, PSEN1, IAPP, IL10, CCND1, LEPR, DNMT1, SPON1, INS, GSTP1, TJP1, MX1, WNT9A, IGFBP3, TAP1, RS1,
BMP15, SOAT1, GPER1, PPARG, NF1, NAMPT, NR3C2, PROZ, MAPK1, NR4A2, DEFA3, CYB5R3, TAP2, CHIA, UMOD, DRD2, ESR1, BCHE, NQO2, DCBLD2, ADRB2, SELL, CAMK4, DRD3, SIRT1,
MCL1, TP53, DUSP6, GH1, BUB1B, SCN2A, ITGB1, ADM, RBP4, SERPINA1, AICDA, EDN1, GDF15, DIO2, MIR200A, GSTCD, CHRNB2, FMR1, TNFRSF1B, FOXP3, ATP13A2, GNRH1, PLCB1, KCNQ2, EPHX1,
IL33R, HTT, AKR1B1, BCL2L1, MGMT, G6PD, MTR, FGF2, RAB4A, RAB7A, SHBG, ENO2, E2F3, EIF2AK2, TNS1, NPPB, ADAMTS13, LMNA, HGF, IL4R, MET, HTR4, AGER, NNT, MBL2,
QPCT, PLA2G2A, PPARGC1B, GHRL, SLC6A4, IFNL3

Gene list: decline
